GO term: oxidoreductase activity, acting on the aldehyde or oxo group of donors
Species: Candida tropicalis MYA-3404
Database: Gene Ontology annotations
Description: Catalysis of an oxidation-reduction (redox) reaction in which an aldehyde or ketone (oxo) group acts as a hydrogen or electron donor and reduces a hydrogen or electron acceptor.
Identifier: GO:0016903
Parent terms: is a oxidoreductase activity
Child terms with annotated genes: oxidoreductase activity, acting on the aldehyde or oxo group of donors, NAD or NADP as acceptor (18); oxidoreductase activity, acting on the aldehyde or oxo group of donors, disulfide as acceptor (2)
Aspect: molecular function
Evidence codes: IEA electronic annotation

Genes annotated directly (1):
- MET10 (sulfite reductase subunit alpha): enables, IEA

Further genes annotated to more specific terms (20):
UGA2 CTRG_01331 CTRG_04682 CTRG_01342 CTRG_01335 CTRG_04473 PRO2 TDH3 CTRG_04561 ARG5,6 KGD1 HOM2 CTRG_05010 CTRG_00532 PDA1 CTRG_04471 ALD6 MSC7 PUT2 CTRG_02332
